Gene list: basal cell
Species: Homo sapiens
Database: Harmonizome dataset TISSUES Text-mining Tissue Protein Expression Evidence Scores
Description: One of the innermost cells of the deeper epidermis of the skin. (BRENDA Tissue and Enzyme Source Ontology, BTO_0000939)
Set type: tissue
Association: protein-tissue associations from automated text-mining of biomedical literature
Measurement: association by text-mining

Genes (524):
KRT14, KRT5, PTCH1, AMACR, TP53, IVL, PCNA, FLG, KRT8, KRT15, KRT10, KRT4, KRT7, KRT13, SMO, KRT1, AR, KLK3, COL7A1, KRT20, SHH, KRT16, CDH1, EGFR, CD44,
COL17A1, ANKK1, FN1, KRT17, KRT34, ITGA6, LORICRIN, ERBB2, CDKN2A, GLI1, GJA1, DSG3, CLEC2A, KRT18, BNC1, ACP3, KRT3, BCL2, MKI67, ELP1, DSG2, KITLG, ESR1, KRT19, GJB2,
GLI2, PTCH2, DSP, AQP3, MAP9, ITGB4, PDPN, NOTCH1, FOXJ1, TGFB1, TNC, DSG1, ASCL1, NGFR, PTGER4, GJB5, SDC1, ABCG2, HRAS, CCND1, ENO2, PKP1, MMP9, KRT12, KRT6A,
DSC2, ERBB3, LINC03124, CSTA, CHGA, ITGB1, SLC2A1, S100A2, MIB1, ALOX15B, SCGB1A1, TGM1, XPA, KRT35, INS, GSTP1, PHLDA1, GRIK4, GSTA3, GSTA4, GSTA2, KRT2, GSTA1, OCLN, KRT32,
ITGA3, CLDN11, PGR, KRT9, DSC3, ICAM1, ITGA9, VCL, GLI3, MUC5B, MMP2, DES, AQP5, TGFB2, BAX, S100A6, TJP1, ERBB4, OGFR, KRT86, DNAH8, GNAT3, DST, TP63, MMP1,
FGF7, ZNF396, BMI1, GFAP, LONP1, CLDN18, AQP8, CD34, CDKN1A, AQP7, PTGS2, NGF, CYLD, ENO1, CLDN1, DNM2, NID1, PIP, GSTT4, GSTT1, UPK3A, FGF2, TARBP1, H2BC11, TERT,
JUP, CD151, HPGDS, MUC1, KRT33B, DNTT, KRT81, AKT1, SDCBP2, SFN, EPB41L4B, ECM1, RMDN3, SSTR4, PTEN, NES, LGALS3, VDR, PARD6B, IGF1, PSCA, CA2, TGFBR2, CASP3, RBMX,
FGFR2, ODC1, PROM1, SPRR1B, SERPINB4, SSTR3, ESR2, S100A4, LYPD3, CFTR, MMP13, NCAM1, HELZ, ALPG, UBL7, ALPL, POU2F3, ALPP, MCM7, CD109, KCNJ10, TGFB3, KRT38, NAALADL2, MET,
FOXO4, HES5, CRNKL1, GSTM1, TCHHL1, KRT31, SSTR1, ZMYND10, LAMB3, LRIG1, KRT85, MFSD1, AZGP1, GAP43, EBF4, CA3, NEUROG1, ATP12A, MAML2, ATP4A, LGR5, AREG, HSD3B1, SRC, JAG1,
SYP, PIN4, ROPN1, NUMB, HHIP, CDH2, NKX2-1, FOS, BRCA1, PAX6, TFRC, MMP7, MED30, RPP40, CLDN7, CLDN6, SPRR1A, TRAIP, PXN, HBEGF, TACSTD2, MMP3, BTG2, CASP14, SOX2,
CTSD, PKP3, SSTR5, GJB3, NUP50P1, HES6, SPRR3, KRTAP11-1, CDK4, CGN, ASPH, STAT3, ST7L, HOXC13, DLL1, KANK2, CYP1A1, MSH2, MMP14, CTNNB1, CLCA2, UGT2B17, LAMC2, NUP50, BCAM,
CLDN10, LATS1, NUP93, HPD, BSG, DAG1, ITGA2, DEK, TLR7, MTOR, EPCAM, S100A11, EPB41L5, JAG2, CLDN3, SDC2, ANXA2, FASLG, ESF1, JUN, LAMA3, KCNIP4, MYL9, AQP1, WNT10B,
CD4, FGF1, GLB1, LLGL1, CTSB, PANX3, S100A1, GATA3, APLP2, CYP2D7, TBATA, SLC12A2, HOXC4, GPR19, DSC1, CNTLN, KDM7A, HBA2, GJB6, MYH11, CYP2D6, FGF10, MOAP1, IKBKG, TP73,
KRAS, PDLIM7, WWC1, APOD, XPC, DDB1, BCL2L1, CHRNA3, HBA1, CD24, MMP11, CALM3, CALM2, TMPRSS2, CALM1, CDKN1B, NOTCH2NLA, GPHRB, NOTCH2, FREM3, MMRN2, FSCN3, TOM1L1, MUC4, CALCA,
SMNDC1, S100A9, B2M, ANXA1, IL1A, PDGFRL, GPHRA, FSCN2, PANX2, GALNT6, FTL, CTSS, EPB41, ZFHX3, ITGA10, GJA8, LOX, FTH1, POLR2G, FGFR1, MIA3, IL1B, PLOD1, SMAD2, TFAP2A,
MLANA, PLIN2, SUFU, RPL23A, HSD17B1P1, CTSH, IFNA1, SAP30, AXIN2, RPTN, MED10, KRT36, RARS1, PLEC, RNF139, B3GAT1, CYP4F8, FOLH1, PLAU, PARD6A, PAM, TRIM2, MAPK9, AMOTL2, H2AX,
LGR4, ARHGEF1, PKD1L3, LRP5, ERCC2, AQP4, GPM6B, CTAG1A, LMAN1, HRNR, SEMG2, S100A7, LAMB2, CCNB1, ABCA5, NOP53, DKK3, NKX2-8, MLH1, PLCB2, TYR, LDB1, KLF5, RXRA, NUTM1,
TDRD6, LFNG, DDB2, RBP1, ATP1B2, PLG, CTAG1B, ITGA4, SH3GLB1, CASR, ADAM10, LRRC26, IPO13, AGTR2, EPB41L3, MCM2, CDX2, GJB1, NOTCH4, IFI35, FANCB, NAV3, AK2, UGT2B15, ST3GAL1,
PALS1, NRAS, CDKN2B, SKP2, STAU2, NPS, ITGA5, MNX1, KRT33A, ADCY2, PPA2, CD79A, SLC2A11, ATP11A, CALB2, RNGTT, E2F4, SOX9, RB1, RFX3, MMP10, CIB1, TRERF1, CDH10, NEUROD1,
F8, TNF, SENP3, IGF1R, SRY, CSTB, MSMB, MYO3A, INSR, TRIM29, MIR203A, LGALS1, PTBP3, ARF6, PLAG1, GOLM1, KLF10, KRT37, MFGE8, BIRC5, PANX1, GJA4, UGT2B11, YBX1, CDK2,
HLA-DRB4, SDF4, CSPG4, SLC26A8, TNFRSF1A, CRB3, CD40, HELLS, TIMP1, MYC, CRB2, CHRNB1, TAC1, FOXM1, CLDN12, SUMO3, ACTG1, FURIN, UBE2T, DLK1, NOTCH3, MME, GSTO2, GSN
